# Desmosome

Organism: Homo sapiens
Source: Enrichr library Jensen COMPARTMENTS
Set type: proteins located in a subcellular compartment
Resource: http://compartments.jensenlab.org/

Genes (23):
- B4GALT1 (beta-1,4-galactosyltransferase 1)
- CDSN (corneodesmosin)
- DSC1 (desmocollin 1)
- DSC2 (desmocollin 2)
- DSC3 (desmocollin 3)
- DSG1 (desmoglein 1)
- DSG2 (desmoglein 2)
- DSG3 (desmoglein 3)
- DSG4 (desmoglein 4)
- EVPL (envoplakin)
- JAM3 (junctional adhesion molecule 3)
- JUP (junction plakoglobin)
- KAZN (kazrin, periplakin interacting protein)
- PERP (p53 apoptosis effector related to PMP22)
- PKP1 (plakophilin 1)
- PKP2 (plakophilin 2)
- PKP3 (plakophilin 3)
- PKP4 (plakophilin 4)
- PNN (pinin, desmosome associated protein)
- POF1B (POF1B actin binding protein)
- PPL (periplakin)
- TCHP (trichoplein keratin filament binding)
- VCL (vinculin)
